Organism: Homo sapiens
Source: Harmonizome dataset DisGeNET Gene-Disease Associations
Set type: disease
Association: gene-disease associations curated from genetic association studies
Measurement: genetic association by data aggregation from genome-wide association and other genetic association studies

Genes (30):
C4BPB, SERPING1, CD46, C4B_2, KMT2D, CFI, IFNG, C7, CP, APP, C4A, C5, C4B, COX8A, NALF2, C8B, CFH, C1S, FHL1, FGA, INSR, FGG, C3, ADAMTS13, FGB,
C6, ATN1, CFD, C4BPA, COL7A1

Gene list: Complement Deficiency
A primary immunodeficiency disease that is the result in a mutation of a gene encoding one of the thirty complement system proteins, produced predominantly in liver, which function to defend against infection and produce inflammation. (Human Disease Ontology, DOID_626)
Link: https://www.disgenet.org/browser/0/1/0/C0523353
